Organism: Xenopus tropicalis
Source: Gene Ontology annotations
Aspect: molecular function
Evidence codes: IBA biological aspect of ancestor; IEA electronic annotation; ISS sequence or structural similarity

Genes annotated directly (4):
- mcm4 (minichromosome maintenance complex component 4): contributes to, ISS | enables, IBA
- mcm7 (minichromosome maintenance complex component 7): contributes to, ISS | enables, IBA
- sprtn (SprT-like N-terminal domain): enables, IEA; ISS
- hmces (5-hydroxymethylcytosine binding, ES cell specific): enables, IEA; ISS; IBA

Genes annotated directly: enables, IEA (34):
- LOC100489893 (sprT-like domain-containing protein Spartan)
- polr3c (polymerase (RNA) III (DNA directed) polypeptide C (62kD))
- LOC116408069 (sprT-like domain-containing protein Spartan)
- LOC116407743 (sprT-like domain-containing protein Spartan)
- sprtnl2 (SprT-like N-terminal domain like gene 2)
- LOC116407805 (sprT-like domain-containing protein Spartan)
- ssbp2
- ssbp3 (single stranded DNA binding protein 3)
- LOC116407963 (sprT-like domain-containing protein Spartan)
- radx (RPA1 related single stranded DNA binding protein, X-linked)
- LOC101733166 (sprT-like domain-containing protein Spartan)
- LOC116408712 (sprT-like domain-containing protein Spartan)
- LOC105948377 (sprT-like domain-containing protein Spartan)
- LOC116407964 (sprT-like domain-containing protein Spartan)
- LOC116407689 (sprT-like domain-containing protein Spartan)
- ssbp4 (single stranded DNA binding protein 4)
- tsn (translin)
- LOC116408078 (sprT-like domain-containing protein Spartan)
- rad18 (RAD18, E3 ubiquitin protein ligase)
- LOC100490068 (sprT-like domain-containing protein Spartan)
- LOC101732851 (sprT-like domain-containing protein Spartan)
- LOC116407533 (sprT-like domain-containing protein Spartan)
- LOC101732098 (sprT-like domain-containing protein Spartan)
- ten1 (TEN1 CST complex subunit)
- XB22065613 (provisional ortholog of SprT-like N-terminal domain)
- LOC100485137 (sprT-like domain-containing protein Spartan)
- LOC116408710 (sprT-like domain-containing protein Spartan)
- LOC116407532 (sprT-like domain-containing protein Spartan)
- LOC105948379 (sprT-like domain-containing protein Spartan)
- LOC116407705 (translin-like)
- LOC101732909 (sprT-like domain-containing protein Spartan)
- LOC116407534 (sprT-like domain-containing protein Spartan)
- LOC100498470 (sprT-like domain-containing protein Spartan)
- mcm10 (minichromosome maintenance 10 replication initiation factor)

Genes annotated directly: enables, IEA; IBA (6):
ctc1, ercc4, ercc5, rad51, ssbp1, twnk

Genes annotated directly: enables, ISS (4):
nabp2, rpa1, rpa2, wdr48

Genes annotated directly: enables, IBA (29):
mcm9, meiob, aptx, pola1, cdc45, smc5, shoc1, LOC100495796, smc6.2, dmc1, ercc1, rpa3, rad51ap1, mcm6.2, lonp1, rnf138, mcm8, smc6, bivm, nucks1, brca2, zmcm3, mcm6, tdp1, swsap1,
mcm2, rad51d, pcbp3, mcm5

Further genes annotated to more specific terms (5):
- terf2 (telomeric repeat binding factor 2)
- rad50 (RAD50 homolog, double strand break repair protein)
- pot1 (protection of telomeres 1)
- stn1 (STN1, CST complex subunit)
- smarcal1 (SNF2 related chromatin remodeling annealing helicase 1)

GO term: single-stranded DNA binding
Binding to single-stranded DNA.
Identifier: GO:0003697
Synonyms: ssDNA binding
Parent terms: is a DNA binding
Child terms with annotated genes: sequence-specific single stranded DNA binding (4); DNA/DNA annealing activity (1)
